pseudouridine synthase activity
Caenorhabditis elegans, Gene Ontology annotations

Catalysis of the reaction: a uridine in RNA = a pseudouridine in RNA. Conversion of uridine in an RNA molecule to pseudouridine by rotation of the C1'-N-1 glycosidic bond of uridine in RNA to a C1'-C5.

Identifier: GO:0009982
Parent terms: is a intramolecular transferase activity
Child terms with annotated genes: tRNA pseudouridine synthase activity (5)
Aspect: molecular function
Evidence codes: IBA biological aspect of ancestor; IEA electronic annotation

Genes annotated directly: enables, IEA (5):
- pus-1 (Pseudouridylate synthase 1 homolog;tRNA pseudouridine synthase)
- tag-124 (putative tRNA pseudouridine synthase tag-124)
- Y48C3A.20 (tRNA pseudouridine(55) synthase)
- Y73B6BL.29 (tRNA pseudouridine synthase)
- ZK287.7 (RNA_ligase domain-containing protein)

Genes annotated directly: enables, IEA; IBA (4):
- Y43B11AR.3 (TruB_N domain-containing protein)
- dkc-1 (Putative H/ACA ribonucleoprotein complex subunit 4)
- K07E8.7 (Pseudouridine synthase)
- B0024.11 (Putative pseudouridine synthase B0024.11)
